RAPGEF6
Homo sapiens, miEAA, NPInter mature

microRNAs (17):
- hsa-miR-103a-2-5p
- hsa-miR-107
- hsa-miR-1260a
- hsa-miR-1260b
- hsa-miR-1284
- hsa-miR-23a-3p
- hsa-miR-23b-3p
- hsa-miR-302c-3p
- hsa-miR-3143
- hsa-miR-4282
- hsa-miR-4314
- hsa-miR-513a-3p
- hsa-miR-545-3p
- hsa-miR-568
- hsa-miR-590-3p
- hsa-miR-616-3p
- hsa-miR-664a-3p
